# absent glomerular endothelium fenestra

Organism: Mus musculus
Source: Mouse Genome Informatics, Mammalian Phenotype annotations of single-gene genotypes

absence of the large plasma membrane-lined circular pores that normally perforate the flattened glomerular endothelium; loss of fenestrae may lead to a reduction in the glomerular filtration rate or proteinuria

Genes whose perturbation gives this phenotype (5):
- Magi2 (membrane associated guanylate kinase, WW and PDZ domain containing 2): Magi2<tm1Key>/Magi2<tm1Key> PMID:25271328
- Foxc2 (forkhead box C2): Foxc2<tm1Miu>/Foxc2<tm1Miu> PMID:16498405
- Lmx1b (LIM homeobox transcription factor 1 beta): Lmx1b<tm1Rjo>/Lmx1b<tm1Rjo> PMID:11956245
- Apela (apelin receptor early endogenous ligand): Apela<tm1.2Brre>/Apela<tm1.2Brre> PMID:28663440
- Crim1 (cysteine rich transmembrane BMP regulator 1): Crim1<Gt(KST264)Byg>/Crim1<Gt(KST264)Byg> PMID:17460146

Identifier: MP:0011455
Synonyms: absent glomerular endothelial fenestrae; absent glomerular endothelial fenestrations; absent glomerular fenestrae
Parent terms: is a abnormal glomerular endothelium fenestra morphology
